Organism: Homo sapiens
Source: miEAA, NPInter precursor

microRNAs (2):
hsa-mir-122, hsa-mir-222

microRNA set: POLD2
